Transcription factor: LHX1 (LIM homeobox 1)
Species: Homo sapiens
Database: ChEA3 tissue library, prostate
Content: genes co-expressed with the factor in samples of this tissue

Co-expressed genes (300):
TRNP1, KIRREL2, B4GALNT1, BARHL2, TPGS2, SEMA4B, CALB2, UCHL1, NKX2-4, CTBP2P4, HPCAL1, IGFBPL1, NKX2-1, CHRNB1, SMOX, SHISA7, LY6K, PRDM13, NKX2-8, SBK3, HORMAD2, ADD2, MGAT5B, CT83, C19orf33,
EFHD2, KCNQ3, AXL, RP1-186E20.1, PLAAT1, FAM167A, SLC25A21, COCH, ATP10A, RHOF, PNMA2, MLNR, XXBAC-B444P24.10, MTCL1, GRAMD1B, AKR1E2, ARPC1B, AC007325.2, PDE4A, G6PD, DPP9, FMNL1, LRRC20, SHC1, GKN1,
RPSAP71, MYO3A, PFN1, PLPPR3, PKM, KCNK15, NAGS, KIFC3, FOXE1, MELTF, UBASH3B, BTG4, ZNF280A, TUBB6, MED15, CTBP2P6, OSGIN1, PLEKHG4, SLC39A1, AGPAT2, SH3KBP1, UPP1, FLII, PRTFDC1, AKR1B1,
RAB34, MMP17, TMX1, NCEH1, MFF, MYEOV, NNMT, ANKRD33B, CTSLP1, OSMR, MARCHF4, SLC6A6, RP11-5P18.10, MYBL1, FGFR4, HOXB9, SRXN1, FOXD1, TOR4A, FBXO17, SNX6, RFLNB, PYGL, CAVIN1, CDKN2A,
IL27RA, WDR18, HMGA1, FAM24B, CYCSP6, ABHD15, TGM2, CRKL, MT1L, CH17-8C20.5, AIFM2, CFL2, KIRREL1, CDRT15P14, LRFN4, TXNRD1, HMGA1P5, PITX3, KRT8P18, PALM2AKAP2, TRIP13, PLIN3, RPL31P11, ICAM1, PHF19,
RTN4R, SHISAL1, TNFSF9, PDLIM2, FRMD5, BCAN, AMOTL2, CPNE2, LHFPL4, PCDHA6, FHOD1, AVPI1, TRIM16L, PTCHD3P3, CRIM1, RNF212, DLX4, TMEFF1, AC009238.8, SLC16A13, GKN2, RUSC2, NQO1, SHKBP1, RGS20,
RP11-187C18.4, PROSER2, WDR62, PSMA6, GLS, RP11-535M15.2, GIPC1, USP44, PRSS33, ITPKA, EDIL3, NPC1, DHX37, DMKN, MAFG, MGAT2, PITPNM2, ALDOA, MEIS3P1, LMNB2, CTDNEP1, TOX2, LRRC61, MSLNL, RP3-407E4.4,
EIF6, AMFR, HKDC1, CABYR, DCAF15, RP11-736N17.11, CH507-236L23.2, CH507-338C24.2, ACTB, WDR1, SLC4A2, RP11-686D22.3, MT1E, ENTREP3, TPM3, RGS19, TEX36, PVR, RP4-765C7.2, CNTNAP1, ERI1, CBR1, TSPAN4, SH2D5, EIF5A,
ARHGAP45, PEPD, ACTG1P11, ACTG1P2, LLGL1, QNG1, TCF3, MGLL, EPDR1, CERCAM, BCAT1, SGCE, YBX2P1, BRDT, ASPNAT, NXN, CYP2S1, ADORA1, ANKRD2, PDXK, YWHAEP7, ZIC1, DPY19L1, PDE4DIPP1, SCFD1,
RRP1B, POLE2, PPP4C, BID, NAGPA, C11orf86, MFSD12, POPDC3, VAT1, ETV5, TAX1BP3, CARM1, BCL9L, C8orf58, RBM42, LMO3, ALDH3B1, CD70, P2RY6, ARF6, EMP3, NIBAN2, HMGA1P3, DMAC2, CH17-262O2.1,
CTSL, SYDE1, PFKP, S100A16, NCLN, MBIP, SIRPAP1, KCNJ5-AS1, PPP1R14BP2, CTC-360G5.8, FJX1, MST1R, SLC75A1, ADCY3, BCL2L13, CCDC63, CACNG6, PRKCG, RPS6KA4, SLFN12, PRORP, C11orf68, DONSON, RUMY3, POLRMT,
HNRNPUL1, CCDC71L, PNLIPRP2, TNIP2, SLC9A5, PWP2, PCDHB6, CDC37P1, ARL14EPL, TAL2, CTD-2319I12.3, NUDT5, TMEM245, NRM, SFTA3, NOL6, GNA12, INF2, RP11-40F6.1, GALNT14, TNFRSF1A, NFE2, CARD19, HEATR5A, ZNF574
